# PMC9246917-NIHMS1797224-supplement-Supplementary Tables.pdf-30-KLF1 KLF1

Organism: Homo sapiens
Source: Enrichr library Rummagene transcription factors
Set type: gene sets mined from supplementary tables of open-access papers
Resource: https://rummagene.com/

Genes (22):
TRIB3, AIP, TFEC, CDK7, NR1I3, HMG20A, FOXA3, CREM, WDR5, RNF2, NFKBIB, GFI1B, PCGF2, TOB1, WDR77, TAF7, JUNB, SRA1, HDAC11, UTF1, CREB1, H1-8

Study: PMC9246917
